# ADD2

Organism: Homo sapiens
Source: Enrichr library BioPlex 2017
Set type: proteins that physically interact with the named protein or belong to its complex
Resource: http://bioplex.hms.harvard.edu/

Genes (12):
- ADD1 (adducin 1)
- ADD3 (adducin 3)
- ALDH16A1 (aldehyde dehydrogenase 16 family member A1)
- ANKRD29 (ankyrin repeat domain 29)
- DEF6 (DEF6 guanine nucleotide exchange factor)
- DPPA4 (developmental pluripotency associated 4)
- DUSP23 (dual specificity phosphatase 23)
- NUDT12 (nudix hydrolase 12)
- NUFIP1 (nuclear FMR1 interacting protein 1)
- ROCK1 (Rho associated coiled-coil containing protein kinase 1)
- ROCK2 (Rho associated coiled-coil containing protein kinase 2)
- SERPINB13 (serpin family B member 13)
